Relations of Homo sapiens SCARA3 in curated interaction databases, through Pathway Commons

SCARA3 interacts with ABHD14A (IntAct/BioGRID) [PMID 26186194, 28514442, 33961781]; ADAM30 (BioGRID) [PMID 33961781]; APP (IntAct) [PMID 32814053]; ATP2B2 (IntAct/BioGRID) [PMID 26186194, 28514442]; ATR (IntAct/BioGRID) [PMID 26186194, 28514442, 33961781]; BRICD5 (BioGRID) [PMID 33961781]; C19orf25 (BioGRID) [PMID 26186194]; C1QTNF1 (BioGRID) [PMID 33961781]; C1QTNF9B (BioGRID) [PMID 33961781]; CD207 (BioGRID) [PMID 26186194, 33961781]; CLEC2B (BioGRID) [PMID 33961781]; CLK1 (BioGRID) [PMID 26167880]; CMTM6 (BioGRID) [PMID 26186194]; CNOT7 (IntAct/BioGRID) [PMID 21516116]; COCH (IntAct/BioGRID) [PMID 26186194, 28514442, 33961781]; COLEC12 (IntAct/BioGRID) [PMID 26186194, 28514442, 33961781]; CRISP2 (BioGRID) [PMID 33961781]; DEGS1 (IntAct/BioGRID) [PMID 26186194, 28514442, 33961781]; DNAAF5 (BioGRID) [PMID 33961781]; DNAJB9 (IntAct/BioGRID) [PMID 26186194, 28514442, 33961781]; ECEL1 (BioGRID) [PMID 33961781]; EMILIN3 (BioGRID) [PMID 26186194]; ENO1 (BioGRID) [PMID 22658674]; ERLEC1 (BioGRID) [PMID 33961781]; EXOC2 (BioGRID) [PMID 26186194].
SCARA3 interacts with EXTL3 (IntAct/BioGRID) [PMID 26186194, 28514442, 33961781]; FBXO2 (BioGRID) [PMID 33961781]; FIBIN (BioGRID) [PMID 33961781]; GPC6 (BioGRID) [PMID 26186194, 33961781]; GRAMD1C (IntAct/BioGRID) [PMID 26186194, 28514442, 33961781]; HEATR3 (IntAct/BioGRID) [PMID 26186194, 28514442, 33961781]; HLA-A (IntAct/BioGRID) [PMID 26186194, 28514442]; HNRNPL (BioGRID) [PMID 28611215]; IKBIP (IntAct/BioGRID) [PMID 26186194, 28514442]; IL5RA (BioGRID) [PMID 33961781]; INTS6 (IntAct/BioGRID) [PMID 26186194, 28514442, 33961781]; IQCB1 (IntAct/BioGRID) [PMID 26186194, 28514442, 33961781]; KLK15 (BioGRID) [PMID 33961781]; LAIR2 (BioGRID) [PMID 33961781]; LAMP2 (BioGRID) [PMID 34079125]; LAMTOR1 (BioGRID) [PMID 34079125]; LGALS3 (IntAct/BioGRID) [PMID 26186194, 28514442, 33961781]; LGALS7 (BioGRID) [PMID 33961781]; LGALS7B (BioGRID) [PMID 33961781]; LMNA (BioGRID) [PMID 24623722]; LRIG1 (IntAct/BioGRID) [PMID 26186194, 28514442, 33961781]; LYZL1 (BioGRID) [PMID 33961781]; MAD1L1 (BioGRID) [PMID 26186194]; MAN1A2 (IntAct/BioGRID) [PMID 26186194, 28514442, 33961781]; MANEA (BioGRID) [PMID 33961781].
SCARA3 interacts with METTL9 (BioGRID) [PMID 33961781]; MFAP4 (BioGRID) [PMID 33961781]; MLF1 (BioGRID) [PMID 33961781]; MMP9 (IntAct/BioGRID) [PMID 28514442, 33961781]; MOV10 (BioGRID) [PMID 22658674]; NCR3 (BioGRID) [PMID 33961781]; NDEL1 (BioGRID) [PMID 26186194]; NDUFA6 (BioGRID) [PMID 33961781]; NDUFB4 (BioGRID) [PMID 33961781]; NDUFV2 (IntAct) [PMID 32814053]; NXF1 (BioGRID) [PMID 22658674]; PBXIP1 (IntAct/BioGRID) [PMID 26186194, 28514442, 33961781]; PHF21B (BioGRID) [PMID 33961781]; PHKA1 (BioGRID) [PMID 33961781]; PLOD1 (BioGRID) [PMID 33961781]; PLOD3 (BioGRID) [PMID 33961781]; PRG2 (BioGRID) [PMID 33961781]; PXDN (BioGRID) [PMID 26186194]; RAB11A (BioGRID) [PMID 34079125]; RAB5C (BioGRID) [PMID 34079125]; SAAL1 (IntAct/BioGRID) [PMID 26186194, 28514442, 33961781]; SCN3B (BioGRID) [PMID 33961781]; SDCCAG8 (IntAct/BioGRID) [PMID 26186194, 28514442, 33961781]; SDF2L1 (BioGRID) [PMID 33961781]; SENP1 (BioGRID) [PMID 26186194, 33961781].
SCARA3 interacts with SETD2 (IntAct/BioGRID) [PMID 26186194, 28514442, 33961781]; SLC39A1 (IntAct/BioGRID) [PMID 26186194, 28514442]; SLC39A6 (BioGRID) [PMID 26186194]; SLX9 (BioGRID) [PMID 26186194]; STX7 (BioGRID) [PMID 34079125]; SUN1 (IntAct/BioGRID) [PMID 26186194, 28514442, 33961781]; SUN2 (IntAct/BioGRID) [PMID 26186194, 28514442, 33961781]; SYNGR2 (IntAct/BioGRID) [PMID 21516116, 25416956]; TGOLN2 (BioGRID) [PMID 35696571]; TMEM106A (BioGRID) [PMID 33961781]; TMEM106B (BioGRID) [PMID 33545068]; TMEM87A (BioGRID) [PMID 33961781]; TNPO3 (IntAct/BioGRID) [PMID 26186194, 28514442, 33961781]; TOP3B (BioGRID) [PMID 35748872]; TXNDC11 (BioGRID) [PMID 26186194, 33961781]; XIAP (BioGRID) [PMID 22683311]; XPO7 (IntAct/BioGRID) [PMID 26186194, 28514442, 33961781].